# HeadandNeck_Toruner04_33genes

Organism: Homo sapiens
Source: GeneSigDB
Tissue: Head and Neck Cancer
Study organism: Human
Platform: affy_U133A
Source paper: PMID 15381369, Table21

Table 2 The upregulated genes in oral squamous cell carcinoma (OSCC) Significant gene expression changes were determined independently with two different statistical methods. Fold change analysis using GeneSpring 6.0 detected 91 genes that were at least fourfold up- or downregulated. Significance analysis using the SAM program resulted in 327 genes with significant expression changes. The 53 genes common to both methods were further analyzed (table 2 and 3). The d score is based on the ratio of gene expression change to standard deviation in the data for that gene.

Genes (24):
LGALS1, IFI44, FYB1, TSPAN2, IGKC, APOL2, APOL1, MMP1, PAPSS2, IGFBP7, CA2, UCP2, IGLJ3, NRG1, C3, ALDH5A1, TLR2, C1S, TPM1, SKIL, UBD, DZIP1, ADA, IFITM1
